Structure: small intestine (part 3 of 3)
Species: Mus musculus
Database: Alliance of Genome Resources curated wild-type expression
Identifier: EMAPA:32834
Parent terms: part of intestine
Child terms with annotated genes: jejunum (772); duodenum (913); ileum (1173); small intestine crypt of lieberkuhn (65); small intestine epithelium (162); small intestine Peyer's patch (1); intestinal villus (102); small intestine wall (197); small intestine mesenchyme (59); Brunner's gland (2); small intestine vascular element (3)
Aspect: anatomical structure
Further genes annotated only to more specific terms: 1206

Genes expressed here, continued:
- Pdzd8 (PDZ domain containing 8): (TS28, knock-in reporter) PMID:24194600
- Pecam1: (TS28, immunohistochemistry) PMID:23499552
- Pes1: (TS28, knock-in reporter) PMID:24194600
- Pfdn6: (TS28, knock-in reporter) PMID:24194600
- Pgc: (TS28, RT-PCR) PMID:34391772
- Phf24: (TS28, knock-in reporter) PMID:24194600
- Phkg2: (TS28, knock-in reporter) PMID:24194600
- Phox2b: (TS20, RT-PCR) PMID:17131407
- Pibf1: (TS28, knock-in reporter) PMID:24194600
- Pigh: (TS28, knock-in reporter) PMID:24194600
- Pigq: (TS28, knock-in reporter) PMID:24194600
- Pigr: (TS26, western) PMID:35493520; (TS27, western) PMID:35493520; 2 more
- Pink1: (TS28, knock-in reporter) PMID:24194600
- Pip4k2c: (TS28, knock-in reporter) PMID:24194600
- Pip5k1c (phosphatidylinositol-4-phosphate 5-kinase, type 1 gamma): (TS28, knock-in reporter) PMID:24194600
- Pitpnc1: (TS28, RT-PCR) PMID:12562526
- Pitrm1: (TS28, RT-PCR) PMID:19877269
- Pkd1: (TS27, western) PMID:9140045; (TS28, knock-in reporter) PMID:24194600
- Pkd2 (polycystin 2, transient receptor potential cation channel): (TS28, western) PMID:10409293
- Pkhd1: (TS28, northern) PMID:12191969
- Pkn1: (TS28, knock-in reporter) PMID:24194600
- Pkp4: (TS28, knock-in reporter) PMID:24194600
- Pla2g2d: (TS28, northern) PMID:10383420
- Plagl1 (pleiomorphic adenoma gene-like 1): (TS26, RT-PCR) PMID:41213800
- Plagl2: (TS26, RT-PCR) PMID:17299133
- Plcb2: (TS28, immunohistochemistry) PMID:24367558
- Plekha3: (TS28, knock-in reporter) PMID:24194600
- Plp1: (TS28, RT-PCR) PMID:9253653
- Plpp3: (TS28, knock-in reporter) PMID:24194600
- Plrg1: (TS28, northern) PMID:19307306
- Pnn: (TS28, northern) PMID:16427813
- Pola2: (TS28, knock-in reporter) PMID:24194600
- Pold2: (TS28, knock-in reporter) PMID:24194600
- Polr2h: (TS28, knock-in reporter) PMID:24194600
- Pom121: (TS28, knock-in reporter) PMID:24194600
- Pomt1: (TS28, northern) PMID:15383666
- Pomt2: (TS28, northern) PMID:15383666
- Pon2: (TS28, knock-in reporter) PMID:24194600
- Postn: (TS28, knock-in reporter) PMID:24194600
- Pou2f3: (TS23, RT-PCR) PMID:16971476; (TS18, RT-PCR) PMID:16971476; 2 more
- Ppara (peroxisome proliferator activated receptor alpha): (TS26, RT-PCR) PMID:17299133
- Ppard: (TS28, RT-PCR)
- Pparg (peroxisome proliferator activated receptor gamma): (TS23, RT-PCR) PMID:16971476; (TS25, RT-PCR) PMID:16971476; 3 more
- Ppfibp2: (TS28, RT-PCR) PMID:9199242
- Ppip5k2: (TS28, knock-in reporter) PMID:24194600
- Ppm1a: (TS28, knock-in reporter) PMID:24194600
- Ppm1d: (TS28, RT-PCR) PMID:10756097
- Ppm1f: (TS28, RT-PCR)
- Ppm1g: (TS28, RT-PCR); (TS28, northern) PMID:8649829
- Ppp1r11: (TS28, northern) PMID:17342733; (TS28, RT-PCR) PMID:17342733
- Ppp1r15a: (TS28, northern) PMID:12824288
- Ppp1r26: (TS28, knock-in reporter) PMID:24194600
- Ppp1r35: (TS28, knock-in reporter) PMID:24194600
- Ppp1r9a: (TS28, northern) PMID:12840045
- Ppp1r9b: (TS28, knock-in reporter) PMID:24194600
- Ppp6r2: (TS28, knock-in reporter) PMID:24194600
- Pptc7: (TS28, knock-in reporter) PMID:24194600
- Prkaa2: (TS28, knock-in reporter) PMID:24194600
- Prkab1: (TS28, knock-in reporter) PMID:24194600
- Prkcsh: (TS28, knock-in reporter) PMID:24194600
- Prkg2: (TS28, RT-PCR) PMID:8953039
- Prokr1: (TS28, knock-in reporter) PMID:24194600
- Prpf6: (TS28, knock-in reporter) PMID:24194600
- Prph: (TS27, immunohistochemistry) PMID:8657308
- Prr15: (TS28, northern) PMID:12768423
- Prss12: (TS28, RT-PCR)
- Prss8: (TS28, RT-PCR) PMID:20152175
- Psap: (TS28, RT-PCR) PMID:15469878
- Psd3: (TS28, RT-PCR) PMID:16707115
- Psd4: (TS28, RT-PCR) PMID:16707115
- Psen1: (TS28, knock-in reporter) PMID:24194600
- Pskh1: (TS28, knock-in reporter) PMID:24194600
- Psmc6: (TS28, knock-in reporter) PMID:24194600
- Pspn: (TS22, RT-PCR) PMID:22855506; (TS20, RT-PCR) PMID:22855506; 2 more
- Ptcd3: (TS28, knock-in reporter) PMID:24194600
- Ptch1: (TS24, RT-PCR) PMID:23266329
- Ptch2: (TS28, RT-PCR)
- Ptger1: (TS28, RT-PCR)
- Ptgs2: (TS27, RT-PCR) PMID:35493520; (TS26, RT-PCR) PMID:35493520
- Ptk7 (PTK7 protein tyrosine kinase 7): (TS28, northern) PMID:15019986
- Ptms: (TS28, knock-in reporter) PMID:24194600
- Ptp4a3: (TS28, western) PMID:23555575
- Ptpmt1: (TS28, RT-PCR) PMID:21986498
- Ptpn23: (TS28, knock-in reporter) PMID:19378249
- Ptpn4 (protein tyrosine phosphatase, non-receptor type 4): (TS28, RT-PCR) PMID:19107198
- Ptpro: (TS28, RT-PCR)
- Pum1: (TS27, RT-PCR) PMID:16009965; (TS25, RT-PCR) PMID:16009965
- Pycard: (TS28, northern) PMID:11139337
- Pycr1: (TS28, knock-in reporter) PMID:24194600
- Pygo2: (TS28, northern) PMID:15234002
- R3hcc1l: (TS28, knock-in reporter) PMID:24194600
- Rab10 (RAB10, member RAS oncogene family): (TS27, RT-PCR) PMID:37042948
- Rab11fip3: (TS28, RT-PCR) PMID:17089410
- Rab11fip4: (TS28, RT-PCR) PMID:17089410
- Rab11fip5: (TS26, RT-PCR) PMID:17983586; (TS28, knock-in reporter) PMID:24194600
- Rab13: (TS27, RT-PCR) PMID:37042948
- Rab15: (TS27, RT-PCR) PMID:37042948
- Rab17: (TS26, RNA in situ) PMID:8486736
- Rab1a: (TS28, knock-in reporter) PMID:35137917
- Rab23: (TS28, knock-in reporter) PMID:24194600
- Rab24: (TS28, knock-in reporter) PMID:24194600
- Rab27b: (TS28, knock-in reporter) PMID:24194600
- Rab34: (TS28, knock-in reporter) PMID:24194600
- Rab36: (TS28, knock-in reporter) PMID:24194600
- Rab3ip: (TS28, knock-in reporter) PMID:24194600
- Rab40c: (TS28, knock-in reporter) PMID:24194600
- Rab43 (RAB43, member RAS oncogene family): (TS28, knock-in reporter) PMID:24194600
- Rab4a: (TS28, knock-in reporter) PMID:24194600
- Rab5a: (TS28, knock-in reporter) PMID:24194600
- Rab8a: (TS27, RT-PCR) PMID:37042948
- Rab8b: (TS27, RT-PCR) PMID:37042948
- Rabac1: (TS28, knock-in reporter) PMID:24194600
- Rad1: (TS28, knock-in reporter) PMID:24194600
- Rad51ap1: (TS28, knock-in reporter) PMID:24194600
- Raf1: (TS28, northern) PMID:1690378; (TS28, RT-PCR) PMID:12133899
- Rai1: (TS28, northern) PMID:7476016
- Ramp1: (TS28, knock-in reporter) PMID:24194600
- Rap2b: (TS28, knock-in reporter) PMID:24194600
- Rapgef1: (TS28, knock-in reporter) PMID:24194600
- Rasa1: (TS28, knock-in reporter) PMID:24194600
- Rasa3: (TS28, knock-in reporter) PMID:24194600
- Rassf10: (TS23, RT-PCR) PMID:32047266; (TS27, RT-PCR) PMID:32047266; 1 more
- Raver1: (TS28, northern) PMID:16051233
- Rbl2: (TS28, knock-in reporter) PMID:24194600
- Rbm22: (TS28, knock-in reporter) PMID:24194600
- Rbm34: (TS28, knock-in reporter) PMID:24194600
- Rbm47: (TS28, western) PMID:26789794; (TS28, western) PMID:24916387; 1 more
- Rbm4b: (TS28, knock-in reporter) PMID:24194600
- Rbm8a2: (TS25, RT-PCR) PMID:16009965; (TS27, RT-PCR) PMID:16009965; 1 more
- Rbms1: (TS28, knock-in reporter) PMID:24194600
- Rbp7: (TS28, northern) PMID:11022035
- Rcc2 (regulator of chromosome condensation 2): (TS28, knock-in reporter) PMID:24194600
- Rdx: (TS28, knock-in reporter) PMID:24194600
- Rec8: (TS28, knock-in reporter) PMID:24194600
- Reg1: (TS28, northern) PMID:16909126; (TS28, RT-PCR) PMID:16909126; 1 more
- Rela: (TS27, RT-PCR) PMID:35493520; (TS27, western) PMID:35493520; 2 more
- Relb: (TS27, RT-PCR) PMID:35493520; (TS26, RT-PCR) PMID:35493520
- Rer1: (TS28, knock-in reporter) PMID:24194600
- Ret: (TS20, RT-PCR) PMID:17131407
- Retnla: (TS28, northern) PMID:11209052
- Rev3l: (TS28, knock-in reporter) PMID:24194600
- Rexo2: (TS28, knock-in reporter) PMID:24194600
- Rexo4: (TS28, knock-in reporter) PMID:24194600
- Rfc1: (TS28, knock-in reporter) PMID:24194600
- Rfng: (TS28, northern) PMID:10341080
- Rft1: (TS28, knock-in reporter) PMID:24194600
- Rfx7: (TS28, knock-in reporter) PMID:24194600
- Rgma: (TS27, RT-PCR) PMID:16032658; (TS28, RNA in situ) PMID:16032658; 1 more
- Rgmb: (TS27, RT-PCR) PMID:16032658; (TS28, RT-PCR) PMID:16032658
- Rgp1: (TS28, knock-in reporter) PMID:24194600
- Rgs13: (TS28, northern) PMID:12193720
- Rgs2: (TS28, RT-PCR)
- Rgs3: (TS28, northern) PMID:12036301
- Rgs4: (TS28, RT-PCR)
- Rgs5: (TS28, RT-PCR); (TS28, knock-in reporter) PMID:24194600
- Rhbdf1 (rhomboid 5 homolog 1): (TS28, knock-in reporter) PMID:24194600
- Rhobtb2: (TS28, northern) PMID:12426103
- Rhobtb3: (TS28, northern) PMID:12426103
- Rhox6: (TS25, RT-PCR) PMID:16971476; (TS18, RT-PCR) PMID:16971476; 2 more
- Ric8a: (TS28, knock-in reporter) PMID:24194600
- Ric8b: (TS28, knock-in reporter) PMID:24194600
- Riiad1: (TS28, knock-in reporter) PMID:24194600
- Rilpl1: (TS28, knock-in reporter) PMID:24194600
- Rilpl2 (Rab interacting lysosomal protein-like 2): (TS28, knock-in reporter) PMID:24194600
- Rimoc1: (TS28, knock-in reporter) PMID:24194600
- Rin3: (TS28, knock-in reporter) PMID:24194600
- Rint1 (RAD50 interactor 1): (TS28, knock-in reporter) PMID:24194600
- Rnaset2b (ribonuclease T2B): (TS28, knock-in reporter) PMID:24194600
- Rnd3: (TS28, RT-PCR) PMID:23630292
- Rnf112: (TS28, knock-in reporter) PMID:24194600
- Rnf121: (TS28, knock-in reporter) PMID:24194600
- Rnf13: (TS28, knock-in reporter) PMID:24194600
- Rnf186: (TS28, knock-in reporter) PMID:24194600
- Rnf25: (TS28, knock-in reporter) PMID:24194600
- Rnf31: (TS28, RT-PCR) PMID:11345588
- Rnf4 (ring finger protein 4): (TS23, RT-PCR) PMID:16971476; (TS18, RT-PCR) PMID:16971476; 2 more
- Rnmt: (TS28, knock-in reporter) PMID:24194600
- Rorc: (TS26, RT-PCR) PMID:17299133
- Ros1: (TS27, RNase protection) PMID:1638975; (TS28, northern) PMID:1638975; 1 more
- Rpl29: (TS26, RNA in situ) PMID:10964519
- Rpl5: (TS28, northern) PMID:12051830
- Rpl7l1: (TS28, knock-in reporter) PMID:24194600
- Rplp0 (ribosomal protein lateral stalk subunit P0): (TS28, northern) PMID:18391541
- Rrm1: (TS28, knock-in reporter) PMID:24194600
- Rrp8: (TS28, knock-in reporter) PMID:24194600
- Rtl1: (TS28, northern) PMID:19194500
- Rtn2: (TS28, northern) PMID:9530622
- Rtn4ip1 (reticulon 4 interacting protein 1): (TS28, knock-in reporter) PMID:24194600
- Rtraf: (TS28, knock-in reporter) PMID:24194600
- Rundc3a: (TS28, knock-in reporter) PMID:24194600
- Runx3: (TS28, immunohistochemistry) PMID:15514019
- Rybp: (TS28, northern) PMID:26110923
- Ryr2: (TS28, knock-in reporter) PMID:24194600
- S1pr4: (TS28, RT-PCR)
- Samd9l: (TS28, knock-in reporter) PMID:21412262; (TS28, RT-PCR) PMID:21412262
- Sars1 (seryl-tRNA synthetase 1): (TS28, knock-in reporter) PMID:24194600
- Sart1: (TS28, knock-in reporter) PMID:24194600
- Satb1: (TS28, knock-in reporter) PMID:24194600
- Sbf2: (TS28, northern) PMID:16750429
- Scamp5: (TS28, knock-in reporter) PMID:24194600
- Scg2: (TS28, knock-in reporter) PMID:24194600
- Scgb3a1: (TS28, northern) PMID:12175512
- Scin: (TS28, western) PMID:9819354
- Scn11a: (TS28, RNA in situ) PMID:10623609; (TS28, RT-PCR); 1 more
- Scn9a: (TS28, RT-PCR)
- Sdc4: (TS28, knock-in reporter) PMID:24194600
- Sdha: (TS28, knock-in reporter) PMID:24194600
- Sdhc: (TS28, knock-in reporter) PMID:24194600
- Selenoh: (TS28, northern) PMID:17337453
- Sema5a: (TS28, RT-PCR)
- Sema6a: (TS28, knock-in reporter) PMID:24194600
- Sema6c: (TS28, RT-PCR)
- Sema6d: (TS28, northern) PMID:14715272
- Serinc1: (TS28, RT-PCR) PMID:24916387
- Sesn1: (TS28, knock-in reporter) PMID:24194600
- Setd6: (TS28, knock-in reporter) PMID:24194600
- Sf3b1 (splicing factor 3b, subunit 1): (TS28, northern) PMID:11252167
- Sfxn1: (TS28, knock-in reporter) PMID:24194600
- Sfxn5: (TS28, knock-in reporter) PMID:24194600
- Sgip1: (TS28, knock-in reporter) PMID:24194600
- Sgo1: (TS28, western) PMID:28748208
- Sgta: (TS28, knock-in reporter) PMID:24194600
- Shh: (TS22, RT-PCR) PMID:23266329; (TS20, RT-PCR) PMID:17131407; 1 more
- Shmt1: (TS28, knock-in reporter) PMID:24194600
- Sipa1l1: (TS28, knock-in reporter) PMID:24194600
- Ska2: (TS28, knock-in reporter) PMID:24194600
- Skil: (TS28, RT-PCR) PMID:22767605; (TS28, RNase protection) PMID:8834472
- Skint10: (TS28, RT-PCR) PMID:18408721
- Skint11: (TS28, RT-PCR) PMID:18408721
- Skint2: (TS28, RT-PCR) PMID:18408721
- Skint3: (TS28, RT-PCR) PMID:18408721
- Skint4: (TS28, RT-PCR) PMID:18408721
- Skint5: (TS28, RT-PCR) PMID:18408721
- Skint6: (TS28, RT-PCR) PMID:18408721
- Skint7: (TS28, RT-PCR) PMID:18408721
- Skint8: (TS28, RT-PCR) PMID:18408721
- Skint9: (TS28, RT-PCR) PMID:18408721
- Slc10a2: (TS28, RT-PCR) PMID:23747249; (TS28, knock-in reporter) PMID:24194600
- Slc11a2: (TS27, immunohistochemistry) PMID:16936804; (TS28, immunohistochemistry) PMID:16936804
- Slc15a3: (TS28, knock-in reporter) PMID:24194600
- Slc17a5: (TS26, RT-PCR) PMID:17983586
- Slc18a1: (TS28, RT-PCR)
- Slc1a1: (TS28, knock-in reporter) PMID:24194600
- Slc1a4: (TS28, RT-PCR) PMID:15631009; (TS28, immunohistochemistry) PMID:15631009
- Slc23a1: (TS26, RNA in situ) PMID:28177761
- Slc25a28: (TS28, northern) PMID:16511496
- Slc25a35: (TS28, knock-in reporter) PMID:24194600
- Slc25a37: (TS28, northern) PMID:16511496
- Slc31a1: (TS28, RNA in situ) PMID:11391004
- Slc34a2: (TS28, RT-PCR) PMID:19233126
- Slc34a3: (TS28, RT-PCR) PMID:19233126
- Slc35d1: (TS28, knock-in reporter) PMID:24194600
- Slc35h1: (TS28, knock-in reporter) PMID:24194600
- Slc37a4: (TS28, northern) PMID:9822626
- Slc38a12: (TS28, knock-in reporter) PMID:24194600
- Slc39a1: (TS28, RT-PCR) PMID:14525987; (TS25, RNA in situ) PMID:10610721; 1 more
- Slc39a2: (TS28, RT-PCR) PMID:14525987
- Slc39a3: (TS28, northern) PMID:14525987
- Slc40a1: (TS28, RT-PCR); (TS28, knock-in reporter) PMID:24194600
- Slc43a3: (TS28, knock-in reporter) PMID:24194600
- Slc46a3: (TS28, knock-in reporter) PMID:24194600
- Slc50a1: (TS28, knock-in reporter) PMID:24194600
- Slc51a: (TS28, RT-PCR) PMID:23747249
- Slc51b (solute carrier family 51, beta subunit): (TS28, RT-PCR) PMID:23747249
- Slc6a11: (TS28, RT-PCR)
- Slc6a9: (TS28, RT-PCR)
- Slc75a1: (TS28, knock-in reporter) PMID:24194600
- Slc7a14: (TS28, RT-PCR) PMID:24670872
- Slc7a8: (TS28, RT-PCR)
- Slc9a6: (TS28, RT-PCR)
- Slc9d1 (solute carrier family 9 member D1): (TS28, knock-in reporter) PMID:24194600
- Slit1: (TS21, RT-PCR) PMID:23161783; (TS19, RT-PCR) PMID:23161783; 3 more
- Slit2: (TS23, RT-PCR) PMID:23161783; (TS27, RT-PCR) PMID:23161783; 3 more
- Slit3 (slit guidance ligand 3): (TS19, RT-PCR) PMID:23161783; (TS23, RT-PCR) PMID:23161783; 3 more
- Slitrk5: (TS28, northern) PMID:14550773
- Slitrk6: (TS28, northern) PMID:14550773
- Smad1: (TS26, RT-PCR) PMID:17299133
- Smad5: (TS26, RT-PCR) PMID:17299133
- Smad6: (TS26, RT-PCR) PMID:17299133
- Smad7: (TS26, RT-PCR) PMID:17299133
- Smoc1: (TS28, knock-in reporter) PMID:24194600
- Smoc2: (TS28, knock-in reporter) PMID:24194600
- Smurf1: (TS28, knock-in reporter) PMID:24194600
- Smurf2: (TS28, knock-in reporter) PMID:24194600
- Snapin: (TS28, knock-in reporter) PMID:24194600
- Snx1: (TS26, RT-PCR) PMID:17983586
- Snx15: (TS28, knock-in reporter) PMID:24194600
- Snx18: (TS28, knock-in reporter) PMID:24194600
- Snx2: (TS26, RT-PCR) PMID:17983586
- Snx3: (TS28, knock-in reporter) PMID:24194600
- Snx8: (TS26, RT-PCR) PMID:17983586
- Sohlh2: (TS28, RT-PCR) PMID:19014927
- Sorl1: (TS28, knock-in reporter) PMID:24194600
- Sort1 (sortilin 1): (TS28, knock-in reporter) PMID:24194600
- Sostdc1: (TS26, RT-PCR) PMID:17299133
- Sox10: (TS25, immunohistochemistry) PMID:23608456; (TS19, knock-in reporter) PMID:23608456; 1 more
- Sox12: (TS27, northern) PMID:18403418
- Sox15: (TS21, RT-PCR) PMID:16971476; (TS23, RT-PCR) PMID:16971476; 2 more
- Sox18: (TS28, knock-in reporter) PMID:24194600
- Sox4os: (TS28, RT-PCR) PMID:26802803
- Sox9: (TS26, immunohistochemistry) PMID:19100728; (TS20, RT-PCR) PMID:17131407
- Sp5: (TS28, knock-in reporter) PMID:24194600
- Spata2: (TS28, RT-PCR) PMID:36640323
- Spata6: (TS28, RT-PCR) PMID:12652657
- Spi1: (TS28, knock-in reporter) PMID:24194600
- Spin1: (TS28, knock-in reporter) PMID:24194600
- Spink1: (TS25, RNA in situ) PMID:18386042; (TS21, knock-in reporter) PMID:18386042
- Spint1: (TS28, RT-PCR) PMID:20152175
- Spint2: (TS28, RT-PCR) PMID:20152175
- Spire1: (TS28, northern) PMID:20723621
- Spire2: (TS28, northern) PMID:20723621
- Sptssb: (TS28, knock-in reporter) PMID:24194600
- Srd5a3: (TS28, knock-in reporter) PMID:24194600
- Srp9: (TS28, knock-in reporter) PMID:24194600
- Srprb: (TS28, knock-in reporter) PMID:24194600
- Srsf11: (TS28, knock-in reporter) PMID:24194600
- Ssh1: (TS28, northern) PMID:14531860
- Ssh2 (slingshot protein phosphatase 2): (TS28, northern) PMID:14531860
- Ssh3: (TS28, northern) PMID:14531860
- Sstr1: (TS28, RT-PCR)
- Ssu2: (TS28, RT-PCR) PMID:27680507
- St14: (TS28, RT-PCR) PMID:20152175
- St3gal1 (ST3 beta-galactoside alpha-2,3-sialyltransferase 1): (TS28, RT-PCR) PMID:10381338
- St3gal2: (TS28, RT-PCR) PMID:10381338
- St3gal3: (TS28, RT-PCR) PMID:10381338
- St6gal1: (TS28, RT-PCR) PMID:10381338
- St6galnac2: (TS28, RT-PCR) PMID:10381338
- St6galnac3: (TS28, RT-PCR) PMID:10207017
- St6galnac4: (TS28, RT-PCR) PMID:10381338; (TS28, northern) PMID:10207017
- St8sia4: (TS28, RT-PCR) PMID:10381338
- Stambp (STAM binding protein): (TS28, knock-in reporter) PMID:24194600
- Stard10: (TS28, knock-in reporter) PMID:24194600
- Stard5: (TS26, RT-PCR) PMID:17983586
- Stat1: (TS26, RT-PCR) PMID:35493520; (TS27, RT-PCR) PMID:35493520; 2 more
- Stat3: (TS20, RT-PCR) PMID:17131407
- Stat6: (TS26, RT-PCR) PMID:35493520; (TS27, RT-PCR) PMID:35493520; 2 more
- Stau1: (TS26, immunohistochemistry) PMID:16009965; (TS27, immunohistochemistry) PMID:16009965; 3 more
- Stc1: (TS28, northern) PMID:9027337
- Steap2: (TS28, knock-in reporter) PMID:24194600
- Stk16: (TS28, northern) PMID:9817935; (TS28, knock-in reporter) PMID:24194600
- Stk26: (TS28, knock-in reporter) PMID:24194600
- Stk38: (TS28, knock-in reporter) PMID:24194600
- Stox2: (TS28, knock-in reporter) PMID:24194600
- Strn3: (TS28, knock-in reporter) PMID:24194600
- Strn4: (TS28, knock-in reporter) PMID:24194600
- Stx16: (TS28, knock-in reporter) PMID:24194600
- Stx18: (TS28, knock-in reporter) PMID:24194600
- Stx2 (syntaxin 2): (TS28, knock-in reporter) PMID:24194600
- Stx3: (TS28, knock-in reporter) PMID:24194600
- Stxbp1: (TS28, knock-in reporter) PMID:24194600
- Suco: (TS28, northern) PMID:20440000
- Sult1d1: (TS28, RT-PCR) PMID:24916387
- Sult2a1 (sulfotransferase family 2A, dehydroepiandrosterone (DHEA)-preferring, member 1): (TS28, RT-PCR) PMID:12639899
- Sult2b1: (TS28, RT-PCR) PMID:12639899
- Sun2: (TS28, knock-in reporter) PMID:24194600
- Svep1: (TS28, knock-in reporter) PMID:24194600
- Syn3: (TS28, knock-in reporter) PMID:24194600
- Syne1: (TS28, RT-PCR) PMID:22826121
- Syne2: (TS28, RT-PCR) PMID:22826121
- Syne3: (TS28, RT-PCR) PMID:22826121
- Syne4 (spectrin repeat containing, nuclear envelope family member 4): (TS28, RT-PCR) PMID:22826121
- Synrg: (TS28, knock-in reporter) PMID:24194600
- Syp: (TS26, immunohistochemistry) PMID:19100728
- Tac4: (TS28, RT-PCR) PMID:12383518
- Tada1: (TS28, knock-in reporter) PMID:24194600
- Tafa1: (TS28, knock-in reporter) PMID:24194600
- Tagln2: (TS28, northern) PMID:12049783
- Tatdn2: (TS28, knock-in reporter) PMID:24194600
- Tbcb: (TS28, northern) PMID:17217416
- Tbck: (TS28, knock-in reporter) PMID:24194600
- Tbrg1 (transforming growth factor beta regulated gene 1): (TS28, northern) PMID:7654366
- Tcaim: (TS28, knock-in reporter) PMID:24194600
- Tcf21: (TS21, RNA in situ) PMID:17908931; (TS28, northern) PMID:9733105
- Tcf3: (TS18, RT-PCR) PMID:16971476; (TS25, RT-PCR) PMID:16971476; 2 more
- Tcf7l2: (TS28, immunohistochemistry) PMID:15778706
- Tent4a: (TS28, knock-in reporter) PMID:24194600
- Tex2: (TS28, knock-in reporter) PMID:24194600
- Tfe3: (TS28, RT-PCR) PMID:12652657
- Tfec: (TS23, RT-PCR) PMID:16971476; (TS25, RT-PCR) PMID:16971476; 3 more
- Tff3: (TS28, immunohistochemistry) PMID:34391772
- Tfpi2: (TS28, northern) PMID:8945635
- Tgfbr1: (TS28, RT-PCR)
- Tgif1: (TS27, RT-PCR) PMID:15749073; (TS28, RT-PCR) PMID:15749073
- Tgif2: (TS28, RT-PCR) PMID:15749073; (TS27, RT-PCR) PMID:15749073
- Tgm2: (TS28, RT-PCR) PMID:15857675
- Thbs4: (TS28, RT-PCR)
- Thra: (TS28, knock-in reporter) PMID:24194600
- Thsd7a: (TS28, knock-in reporter) PMID:24194600
- Timm22: (TS28, knock-in reporter) PMID:24194600
- Timp3: (TS28, knock-in reporter) PMID:24194600
- Tiprl: (TS28, knock-in reporter) PMID:24194600
- Tlk1: (TS28, knock-in reporter) PMID:24194600
- Tll1: (TS26, RT-PCR) PMID:17299133
- Tlr2: (TS26, RT-PCR) PMID:35493520; (TS27, RT-PCR) PMID:35493520; 1 more
- Tlr4: (TS27, RT-PCR) PMID:35493520; (TS26, RT-PCR) PMID:35493520
- Tlx2 (T cell leukemia, homeobox 2): (TS28, RNA in situ) PMID:9176491
- Tm4sf5: (TS22, RT-PCR) PMID:23266329
- Tmco6: (TS28, knock-in reporter) PMID:24194600
- Tmem129: (TS28, knock-in reporter) PMID:24194600
- Tmem14a: (TS28, knock-in reporter) PMID:24194600
- Tmem14c: (TS28, northern) PMID:25157825
- Tmem151b: (TS28, knock-in reporter) PMID:24194600
- Tmem158 (transmembrane protein 158): (TS28, RT-PCR) PMID:16964279
- Tmem161b (transmembrane protein 161B): (TS28, knock-in reporter) PMID:24194600
- Tmem222: (TS28, knock-in reporter) PMID:24194600
- Tmem26: (TS28, RT-PCR) PMID:21980401
- Tmem51: (TS28, knock-in reporter) PMID:24194600
- Tmem9: (TS26, RT-PCR) PMID:17983586
- Tmod2: (TS28, knock-in reporter) PMID:24194600
- Tmprss2: (TS28, RT-PCR) PMID:20152175
- Tmt1b: (TS28, knock-in reporter) PMID:24194600
- Tmx2: (TS28, knock-in reporter) PMID:24194600
- Tnc: (TS25, northern) PMID:1717349; (TS28, northern) PMID:1717349
- Tnf: (TS26, RT-PCR) PMID:35493520; (TS27, RT-PCR) PMID:35493520
- Tnfrsf18: (TS28, RT-PCR) PMID:16155000
- Tnfrsf1a: (TS28, knock-in reporter) PMID:24194600
- Tnip1 (TNFAIP3 interacting protein 1): (TS28, knock-in reporter) PMID:24194600
- Tnk1: (TS28, knock-in reporter) PMID:24194600
- Tnks2: (TS28, knock-in reporter) PMID:24194600
- Tnpo2: (TS28, knock-in reporter) PMID:24194600
- Tnxb: (TS28, knock-in reporter) PMID:24194600
- Toe1: (TS28, knock-in reporter) PMID:24194600
- Tomm6: (TS28, knock-in reporter) PMID:24194600
- Top3a (topoisomerase (DNA) III alpha): (TS28, knock-in reporter) PMID:24194600
- Tor1aip1: (TS28, knock-in reporter) PMID:24194600
- Tox4: (TS28, knock-in reporter) PMID:24194600
- Tpcn1: (TS28, RT-PCR) PMID:19557428; (TS28, knock-in reporter) PMID:24194600
- Tpcn2: (TS28, knock-in reporter) PMID:24194600; (TS28, RT-PCR) PMID:19557428
- Tpgs2: (TS28, knock-in reporter) PMID:24194600
- Tpp1: (TS28, RT-PCR)
- Tppp: (TS28, knock-in reporter) PMID:24194600
- Tpx2: (TS26, RT-PCR) PMID:35493520; (TS27, RT-PCR) PMID:35493520
- Trappc2l: (TS26, RT-PCR) PMID:17983586
- Trerf1: (TS28, northern) PMID:12556907
- Trib2: (TS28, knock-in reporter) PMID:24194600
- Trim11: (TS28, northern) PMID:18275850
- Trim31: (TS28, knock-in reporter) PMID:24194600
- Trim39: (TS28, knock-in reporter) PMID:24194600
- Trim59: (TS28, knock-in reporter) PMID:24194600
- Trim71: (TS28, western) PMID:20824311
- Trip13: (TS28, knock-in reporter) PMID:24194600
- Trit1: (TS28, knock-in reporter) PMID:24194600
- Trp53: (TS28, knock-in reporter) PMID:24194600
- Trpm5: (TS28, RT-PCR)
- Trpt1: (TS28, northern) PMID:12051830
- Try4: (TS28, knock-in reporter) PMID:24194600
- Tspan18 (tetraspanin 18): (TS28, knock-in reporter) PMID:24194600
- Tspan3 (tetraspanin 3): (TS28, northern) PMID:12051830
- Ttc3: (TS28, RT-PCR) PMID:9603993
- Ttc9: (TS28, western) PMID:22917536
- Tubb3 (tubulin, beta 3 class III): (TS27, immunohistochemistry) PMID:23608456; (TS20, immunohistochemistry) PMID:23608456; 4 more
- Tulp3: (TS28, knock-in reporter) PMID:24194600
- Twist1: (TS28, RT-PCR) PMID:7547472
- Twsg1: (TS26, RT-PCR) PMID:17299133; (TS28, RT-PCR)
- Txnip: (TS28, knock-in reporter) PMID:24194600
- Tyro3: (TS28, RNase protection) PMID:7857657
- Tyw1: (TS28, knock-in reporter) PMID:24194600
- Ube2a: (TS28, knock-in reporter) PMID:24194600
- Ube2b (ubiquitin-conjugating enzyme E2B): (TS28, knock-in reporter) PMID:24194600
- Ube2m: (TS28, knock-in reporter) PMID:24194600
- Ube2o: (TS28, knock-in reporter) PMID:24194600
- Uchl1: (TS28, knock-in reporter) PMID:24194600; (TS26, immunohistochemistry) PMID:9697851; 3 more
- Unc45a: (TS28, knock-in reporter) PMID:24194600
- Ush1c: (TS28, western) PMID:15461667; (TS28, RT-PCR) PMID:15461667
- Usp2: (TS28, knock-in reporter) PMID:24194600
- Usp22 (ubiquitin specific peptidase 22): (TS28, knock-in reporter) PMID:24194600
- Usp3: (TS28, knock-in reporter) PMID:24194600
- Usp38: (TS28, knock-in reporter) PMID:24194600
- Usp42 (ubiquitin specific peptidase 42): (TS28, northern) PMID:16904385
- Usp8: (TS28, western) PMID:11500497
- Vamp8: (TS28, knock-in reporter) PMID:24194600
- Vasn: (TS25, knock-in reporter) PMID:22426063
- Vegfb: (TS28, knock-in reporter) PMID:24194600
- Veph1: (TS28, RT-PCR) PMID:15388229
- Vezt (vezatin, adherens junctions transmembrane protein): (TS28, knock-in reporter) PMID:24194600
- Vil1: (TS24, RT-PCR) PMID:23266329; (TS28, immunohistochemistry) PMID:34391772; 3 more
- Vim: (TS28, immunohistochemistry) PMID:23499552
- Vmp1: (TS28, western) PMID:42284404
- Vopp1: (TS28, knock-in reporter) PMID:24194600
- Vps35: (TS26, RT-PCR) PMID:17983586
- Vstm5: (TS28, RT-PCR) PMID:27683913
- Vwa8: (TS28, RT-PCR) PMID:29660410
- Vwc2: (TS28, RT-PCR) PMID:19852960
- Vwc2l: (TS28, RT-PCR) PMID:19852960
- Wbp1l: (TS28, knock-in reporter) PMID:24194600
- Wdr12 (WD repeat domain 12): (TS28, knock-in reporter) PMID:24194600
- Wdr24: (TS28, knock-in reporter) PMID:24194600
- Whamm: (TS28, knock-in reporter) PMID:24194600
- Wnt8a: (TS28, RT-PCR) PMID:34861058
- Xcr1: (TS28, RT-PCR)
- Xpnpep3: (TS28, knock-in reporter) PMID:24194600
- Ybx1 (Y box protein 1): (TS28, western) PMID:16954378
- Ydjc: (TS28, knock-in reporter) PMID:24194600
- Ylpm1: (TS28, knock-in reporter) PMID:24194600
- Yod1: (TS28, knock-in reporter) PMID:24194600
- Ywhae: (TS28, northern) PMID:7750640
- Zbtb20: (TS28, RT-PCR) PMID:38166470
- Zbtb4: (TS28, knock-in reporter) PMID:24194600
- Zbtb43: (TS28, knock-in reporter) PMID:24194600
- Zbtb5: (TS28, knock-in reporter) PMID:24194600
- Zeb2: (TS20, RT-PCR) PMID:17131407
- Zfhx3: (TS28, RT-PCR) PMID:10873665
- Zfhx4: (TS28, RT-PCR) PMID:10873665
- Zfp119a: (TS28, knock-in reporter) PMID:24194600
- Zfp14: (TS28, knock-in reporter) PMID:24194600
- Zfp148: (TS28, RT-PCR) PMID:31455666; (TS28, knock-in reporter) PMID:24194600
- Zfp207: (TS28, knock-in reporter) PMID:24194600
- Zfp281: (TS28, RT-PCR) PMID:31455666
- Zfp346 (zinc finger protein 346): (TS28, knock-in reporter) PMID:24194600
- Zfp36: (TS28, northern) PMID:1699942
- Zfp36l2: (TS28, northern) PMID:19633199
- Zfp420: (TS28, knock-in reporter) PMID:24194600
- Zfp52: (TS23, RT-PCR) PMID:16971476; (TS18, RT-PCR) PMID:16971476; 2 more
- Zfp536: (TS28, knock-in reporter) PMID:24194600
- Zfp60 (zinc finger protein 60): (TS28, knock-in reporter) PMID:24194600
- Zfp689: (TS28, knock-in reporter) PMID:24194600
- Zfp871: (TS28, knock-in reporter) PMID:24194600
- Zfp961: (TS28, knock-in reporter) PMID:24194600
- Zfyve21: (TS28, knock-in reporter) PMID:24194600
- Zic3 (zinc finger protein of the cerebellum 3): (TS28, RNase protection) PMID:8557628
- Zwilch: (TS28, knock-in reporter) PMID:24194600
